Schwartz-Jampel syndrome 1
Drosophila melanogaster, Alliance of Genome Resources disease annotations

A syndrome characterized by neuromyotonia and chondrodysplasia that has material basis in hypomorphic mutations in the HSPG2 gene on chromosome 1p36.

Identifier: DOID:0090005
Synonyms: Aberfeld syndrome; Burton skeletal dysplasia; Burton syndrome; Catel-Hempel syndrome; Catel-Hempel type dysostosis enchondralis metaepiphysaria; Kniest-like dysplasia with pursed lips and ectopia lentis
Parent terms: is a autosomal recessive disease; is a syndrome; is a osteochondrodysplasia; is a Ectopia Lentis; is a Microstomia
Evidence codes: IEA electronic annotation

Associated genes (1):
- trol (terribly reduced optic lobes): implicated via orthology, IEA based on HSPG2 (Hsa), Hspg2 (Mmu)
